Organism: Canis lupus familiaris
Source: Gene Ontology annotations
Aspect: biological process
Evidence codes: IBA biological aspect of ancestor; IEA electronic annotation

Genes annotated directly (1):
- EXOSC10 (exosome component 10): involved in, IBA; IEA

GO term: nuclear polyadenylation-dependent antisense transcript catabolic process
The chemical reactions and pathways occurring in the nucleus and resulting in the breakdown of an antisense transcript, initiated by the enzymatic addition of a sequence of adenylyl residues (polyadenylation) at the 3' end the target antisense transcript.
Identifier: GO:0071040
Parent terms: is a antisense RNA transcript catabolic process
